Phenotype: abnormal reflex
Species: Rattus norvegicus
Database: Rat Genome Database, Mammalian Phenotype annotations
Description: anomaly in an involuntary response to a peripheral stimulus
Identifier: MP:0001961
Parent terms: is a abnormal sensory capabilities/reflexes/nociception; is a abnormal involuntary movement
Child terms with annotated genes: abnormal startle reflex (7); limb grasping (2); abnormal spinal reflex (4)

Genes whose perturbation gives this phenotype (1):
- Hcn1 (hyperpolarization-activated cyclic nucleotide-gated potassium channel 1): PMID:30408474

Further genes annotated to more specific terms (11):
- Adgrl3 (adhesion G protein-coupled receptor L3)
- Ano3 (anoctamin 3)
- Bace1 (beta-secretase 1)
- Cntnap2 (contactin associated protein 2)
- Fmr1 (fragile X messenger ribonucleoprotein 1)
- Gla (galactosidase, alpha)
- Grm2 (glutamate metabotropic receptor 2)
- Mecp2 (methyl CpG binding protein 2)
- Ngly1 (N-glycanase 1)
- Nrg1 (neuregulin 1)
- Nrxn1 (neurexin 1)
